autosomal recessive chronic granulomatous disease 4
Rattus norvegicus, Alliance of Genome Resources disease annotations

A chronic granulomatous disease characterized by autosomal recessive inheritance that has material basis in mutation in the CYBA gene on chromosome 16q24.2.

Identifier: DOID:0070193
Synonyms: autosomal recessive chronic granulomatous disease cytochrome b-negative; autosomal recessive cytochrome b-negative CGD; CGD4; CGD due to deficiency of the alpha subunit of cytochrome b; chronic granulomatous disease due to deficiency of CYBA; chronic granulomatous disease due to deficiency of the alpha subunit of cytochrome B
Parent terms: is a autosomal recessive disease; is a chronic granulomatous disease
Evidence codes: IEA electronic annotation

Associated genes (1):
- Cyba (cytochrome b-245 alpha chain): implicated via orthology, IEA based on CYBA (Hsa)
